Organism: Caenorhabditis elegans
Source: Alliance of Genome Resources disease annotations
Evidence codes: IEA electronic annotation

Associated genes (8):
- pdfr-1 (Calcitonin receptor-like protein 1): implicated via orthology, IEA based on CALCRL (Hsa)
- ver-4 (Tyrosine-protein kinase receptor ver-4): implicated via orthology, IEA based on Flt4 (Mmu)
- ver-3 (Tyrosine-protein kinase receptor ver-3): implicated via orthology, IEA based on Flt4 (Mmu)
- T15B7.1 (Fibrinogen C-terminal domain-containing protein): implicated via orthology, IEA based on ANGPT2 (Hsa)
- pezo-1 (Piezo-type mechanosensitive ion channel component 1): implicated via orthology, IEA based on PIEZO1 (Hsa)
- ver-1 (Protein ver-1): implicated via orthology, IEA based on Flt4 (Mmu)
- ast-1 (Transcription factor ast-1): implicated via orthology, IEA based on ERG (Hsa)
- fmi-1 (Cadherin EGF LAG seven-pass G-type receptor fmi-1): implicated via orthology, IEA based on CELSR1 (Hsa)

Further genes annotated to more specific terms (1):
vab-1

Disease: hereditary lymphedema
A lymphedema commonly located in legs, caused_by congenital abnormalities in the lymphatic system.
Identifier: DOID:0050580
Synonyms: congenital familial lymphedema; congenital hereditary lymphedema; congenital hereditary lymphedemas; hereditary lymphedemas; PCL; primary congenital lymphedema
Parent terms: is a lymphedema; is a genetic disease
Child terms with annotated genes: hereditary lymphedema IA (3); central conducting lymphatic anomaly (1)
